# pantoate-beta-alanine ligase activity

Organism: Saccharomyces cerevisiae S288C
Source: Gene Ontology annotations
Aspect: molecular function
Evidence codes: IBA biological aspect of ancestor; IDA direct assay; IEA electronic annotation; RCA reviewed computational analysis

Catalysis of the reaction: ATP + (R)-pantoate + beta-alanine = AMP + diphosphate + (R)-pantothenate.

Genes annotated directly (1):
- PAN6 (pantoate--beta-alanine ligase PAN6): enables, IDA PMID:10417331; IEA; IBA; RCA (part of coenzyme A biosynthetic process; occurs in cytosol; has input (R)-pantoate; has input ATP(4-); has input beta-alanine zwitterion)

Identifier: GO:0004592
Parent terms: is a acid-amino acid ligase activity
